# Monocyte, Brain

Organism: Mus musculus
Source: CellMarker 2.0
Tissue: Brain
Condition: normal

Marker genes (14):
- Plac10: experiment (PMID 33766097)
- Apoe (apolipoprotein E): experiment (PMID 35025109)
- MAC2: experiment (PMID 35025109)
- Lyz2 (lysozyme 2): experiment (PMID 35025109)
- Lyz1 (lysozyme 1): experiment (PMID 35226341)
- Itgax (integrin alpha X): experiment (PMID 35025109)
- Cd68 (CD68 antigen): experiment (PMID 32634398, 32802194)
- Cst3 (cystatin C): experiment (PMID 34949812)
- Cd74 (CD74 antigen (invariant polypeptide of major histocompatibility complex, class II antigen-associated)): experiment (PMID 34764281)
- Ly6c2 (lymphocyte antigen 6 family memberC2): experiment (PMID 30679343, 31061494, 33766097, 34764281)
- Ccr2 (C-C motif chemokine receptor 2): experiment (PMID 30679343, 34551293, 34764281)
- Chil3 (chitinase-like 3): experiment (PMID 33766097)
- S100a9 (S100 calcium binding protein A9 (calgranulin B)): experiment (PMID 35226341)
- F13a1 (coagulation factor XIII, A1 subunit): experiment (PMID 34551293)

Cell Ontology: CL:0000576
Papers: Single-cell profiling identifies myeloid cell subsets with distinct fates during neuroinflammation. Science (New York, N.Y.) 2019 (PMID 30679343) | A single-cell atlas of mouse brain macrophages reveals unique transcriptional identities shaped by ontogeny and tissue environment. Nature neuroscience 2019 (PMID 31061494) | Single-Cell Transcriptomic Analyses of the Developing Meninges Reveal Meningeal Fibroblast Diversity and Function. Developmental cell 2020 (PMID 32634398) | [ 18 F]CB251 PET/MR imaging probe targeting translocator protein (TSPO) independent of its Polymorphism in a Neuroinflammation Model. Theranostics 2020 (PMID 32802194) | The CD33 short isoform is a gain-of-function variant that enhances Aβ 1-42 phagocytosis in microglia. Molecular neurodegeneration 2021 (PMID 33766097) | CCR2 deficiency alters activation of microglia subsets in traumatic brain injury. Cell reports 2021 (PMID 34551293) | Interferon-driven brain phenotype in a mouse model of RNaseT2 deficient leukoencephalopathy. Nature communications 2021 (PMID 34764281) | Benchmarking atlas-level data integration in single-cell genomics. Nature methods 2021 (PMID 34949812)
